MCUR1
Homo sapiens, miEAA, NPInter mature

microRNAs (12):
hsa-miR-15b-5p, hsa-miR-16-1-3p, hsa-miR-195-3p, hsa-miR-28-3p, hsa-miR-3139, hsa-miR-371a-3p, hsa-miR-384, hsa-miR-423-5p, hsa-miR-424-5p, hsa-miR-497-3p, hsa-miR-503-3p, hsa-miR-708-3p
